MGAT4A (Homo sapiens): relations recorded in curated interaction databases

MGAT4A interacts with WASF2 (BIND) [PMID 16155590]; WASHC3 (IntAct/BioGRID) [PMID 28514442, 33961781]; WASL (BIND) [PMID 16155590].